Organism: Mus musculus
Source: Mouse Genome Informatics, Mammalian Phenotype annotations of single-gene genotypes

Genes whose perturbation gives this phenotype (39):
- Muc4 (mucin 4): Muc4<tm1Skb>/Muc4<tm1Skb> PMID:26364605
- Ffar2 (free fatty acid receptor 2): Ffar2<tm2Lex>/Ffar2<tm2Lex> PMID:19917676
- Stx2 (syntaxin 2): Stx2<tm1Dcru>/Stx2<tm1Dcru> PMID:16710473
- Il25 (interleukin 25): Il25<tm1.1Cdon>/Il25<tm1.1Cdon> PMID:25888259
- Ccl2 (C-C motif chemokine ligand 2): Ccl2<tm1Rol>/Ccl2<tm1Rol> PMID:16728728
- Il17rb (interleukin 17 receptor B): Il17rb<tm1Tgi>/Il17rb<tm1Tgi> PMID:25888259; Il17rb<tm1Tgi>/Il17rb<+> PMID:25888259
- Il1rl2 (interleukin 1 receptor-like 2): Il1rl2<tm1Hblu>/Il1rl2<tm1Hblu> PMID:28327619
- Ct55 (cancer/testis antigen 55): Ct55<em1Xdzg>/Ct55<em1Xdzg> PMID:30944312
- Btbd8 (BTB domain containing 8): Btbd8<em1Lych>/Btbd8<em1Lych> PMID:38558797
- Gpr35 (G protein-coupled receptor 35): Gpr35<tm1(KOMP)Vlcg>/Gpr35<tm1(KOMP)Vlcg> PMID:33990686
- Mir511 (microRNA 511): Mir511<em1Clib>/Mir511<em1Clib> PMID:35011620
- Il6st (interleukin 6 signal transducer): Il6st<tm1Ern>/Il6st<tm1Ern> PMID:12219085
- Vsig4 (V-set and immunoglobulin domain containing 4): Vsig4<tm1Gne>/Vsig4<tm1Gne> PMID:30662948
- AW112010 (expressed sequence AW112010): AW112010<em2Flv>/AW112010<em2Flv> PMID:30542152
- Il17f (interleukin 17F): Il17f<tm1Cdon>/Il17f<tm1Cdon> PMID:18411338
- Icam1 (intercellular adhesion molecule 1): Icam1<tm1Bay>/Icam1<tm1Bay> PMID:16731772
- Ncapd2 (non-SMC condensin I complex, subunit D2): Ncapd2<em1Cya>/Ncapd2<+> PMID:34229059
- Rag1 (recombination activating 1): Rag1<tm1Mom>/Rag1<tm1Mom> PMID:22550081
- Ighg2c (immunoglobulin heavy constant gamma 2C): Ighg2c<em1Wliu>/Ighg2c<em1Wliu> PMID:35133976
- Retnlb (resistin like beta): Retnlb<tm1Gdw>/Retnlb<tm1Gdw> PMID:17024245; Retnlb<tm1Mer>/Retnlb<tm1Mer> PMID:16815164
- Ccr2 (C-C motif chemokine receptor 2): Ccr2<tm1Ifc>/Ccr2<tm1Ifc> PMID:20483766
- Ier3 (immediate early response 3): Ier3<tm1Mxw>/Ier3<tm1Mxw> PMID:22550081
- Slc15a4 (solute carrier family 15, member 4): Slc15a4<tm1Tkyo>/Slc15a4<tm1Tkyo> PMID:21277849
- Nlrp3 (NLR family, pyrin domain containing 3): Nlrp3<tm1Flv>/Nlrp3<tm1Flv> PMID:21565393
- Ebi3 (Epstein-Barr virus induced gene 3): Ebi3<tm1Rsb>/Ebi3<tm1Rsb> PMID:12482940
- Il23a (interleukin 23, alpha subunit p19): Il23a<tm1Ngh>/Il23a<tm1Ngh> PMID:22089030
- Nos2 (nitric oxide synthase 2, inducible): Nos2<tm1Lau>/Nos2<tm1Lau> PMID:14665440
- Ccr5 (C-C motif chemokine receptor 5): Ccr5<tm1Kuz>/Ccr5<tm1Kuz> PMID:10843684
- Trim31 (tripartite motif-containing 31): Trim31<em1Cya>/Trim31<em1Cya> PMID:27929086
- Retnla (resistin like alpha): Retnla<tm1Mer>/Retnla<tm1Mer> PMID:19084112
- Tnfrsf14 (tumor necrosis factor receptor superfamily, member 14 (herpesvirus entry mediator)): Tnfrsf14<tm1Csj>/Tnfrsf14<tm1Csj> PMID:21347711
- Cd209b (CD209b antigen): Cd209b<tm1Anjm>/Cd209b<tm1Anjm> PMID:20130211
- Mmp9 (matrix metallopeptidase 9): Mmp9<tm1Tvu>/Mmp9<tm1Tvu> PMID:16344067
- F2r (coagulation factor II thrombin receptor): F2r<tm1Pago>/F2r<tm1Pago> PMID:15545995
- Ticam1 (TIR domain containing adaptor molecule 1): Ticam1<Lps2>/Ticam1<Lps2> PMID:20855887
- Il23r (interleukin 23 receptor): Il23r<tm1.1Ngh>/Il23r<tm1.1Ngh> PMID:22089030
- Naipc: Naipc<tm1.1Kmma>/Naipc<tm1.1Kmma> PMID:25732303
- Rasgrp4 (RAS guanyl releasing protein 4): Rasgrp4<tm1(cre)Rls>/Rasgrp4<tm1(cre)Rls> PMID:22511759
- Il36g (interleukin 36G): Il36g<tm1Lex>/Il36g<tm1Lex> PMID:28327619

Further genes annotated to more specific terms (3):
Tpsg1 Gm16685 Atp5if1

Phenotype: decreased susceptibility to induced colitis
decreased severity or induction threshold of colitis upon treatment of an organism with intestinal inflammation agents such as dextran sodium sulfate (DSS)
Identifier: MP:0008539
Synonyms: increased resistance to induced colitis; reduced susceptibility to induced colitis
Parent terms: is a decreased inflammatory response; is a abnormal susceptibility to induced colitis
Child terms with annotated genes: decreased susceptibility to colitis induced morbidity/mortality (5)
